Disease: cone-rod dystrophy 6
Species: Mus musculus
Database: Alliance of Genome Resources disease annotations
Description: A cone-rod dystrophy that has material basis in heterozygous mutation in the GUCY2D gene on chromosome 17p13.1.
Identifier: DOID:0111011
Synonyms: Cone degeneration, autosomal dominant progressive; CORD6; RCD2; retinal cone dystrophy 2
Parent terms: is a cone-rod dystrophy; is a retinitis pigmentosa
Evidence codes: IEA electronic annotation; TAS traceable author statement

Associated genes (1):
- Gucy2e (guanylate cyclase 2e): implicated, TAS (Gucy2e<tm1Gar>) PMID:10407028 | implicated via orthology, IEA based on GUCY2D (Hsa)
